Organism: Homo sapiens
Source: Harmonizome dataset HMDB Metabolites of Enzymes
Set type: metabolite
Association: protein-metabolite associations by manual literature curation
Measurement: association by literature curation

Genes (34):
- CETP (cholesteryl ester transfer protein)
- MTTP (microsomal triglyceride transfer protein)
- CD36 (CD36 molecule (CD36 blood group))
- LIPF (lipase F, gastric type)
- APOA4 (apolipoprotein A4)
- APOE (apolipoprotein E)
- LIPE (lipase E, hormone sensitive type)
- MOGAT2 (monoacylglycerol O-acyltransferase 2)
- MOGAT3 (monoacylglycerol O-acyltransferase 3)
- APOC3 (apolipoprotein C3)
- PNPLA4 (patatin like domain 4, phospholipase and triacylglycerol lipase)
- SLC27A1 (solute carrier family 27 member 1)
- DGAT2 (diacylglycerol O-acyltransferase 2)
- CEL (carboxyl ester lipase)
- CES1 (carboxylesterase 1)
- LIPC (lipase C, hepatic type)
- PNLIPRP2 (pancreatic lipase related protein 2 (gene/pseudogene))
- LIPA (lipase A, lysosomal acid type)
- CPT1B (carnitine palmitoyltransferase 1B)
- DGAT1 (diacylglycerol O-acyltransferase 1)
- PNLIP (pancreatic lipase)
- APOA5 (apolipoprotein A5)
- P4HB (prolyl 4-hydroxylase subunit beta)
- APOB (apolipoprotein B)
- PNPLA3 (patatin like domain 3, 1-acylglycerol-3-phosphate O-acyltransferase)
- APOA1 (apolipoprotein A1)
- LPL (lipoprotein lipase)
- CPT2 (carnitine palmitoyltransferase 2)
- MGLL (monoglyceride lipase)
- LIPG (lipase G, endothelial type)
- PLB1 (phospholipase B1)
- PNLIPRP1 (pancreatic lipase related protein 1)
- MOGAT1 (monoacylglycerol O-acyltransferase 1)
- CPT1A (carnitine palmitoyltransferase 1A)

Set: TG(20:3(5Z,8Z,11Z)/20:0/20:5(5Z,8Z,11Z,14Z,17Z))
Link: http://www.hmdb.ca/metabolites/HMDB50955
